Organism: Mus musculus
Source: MSigDB 2026.2.Mm, GO biological process

Members (38):
- Aipl1 (aryl hydrocarbon receptor-interacting protein-like 1)
- Arr3 (arrestin 3, retinal)
- Arrb1 (arrestin, beta 1)
- Asic2 (acid-sensing ion channel 2)
- Cabp1 (calcium binding protein 1)
- Cabp2 (calcium binding protein 2)
- Cabp4 (calcium binding protein 4)
- Cabp5 (calcium binding protein 5)
- Cds2 (CDP-diacylglycerol synthase 2)
- Cngb1 (cyclic nucleotide gated channel beta 1)
- Gnat1 (G protein subunit alpha transducin 1)
- Gnat2 (G protein subunit alpha transducin 2)
- Gnat3 (G protein subunit alpha transducin 3)
- Gnb1 (guanine nucleotide binding protein (G protein), beta 1)
- Gnb3 (guanine nucleotide binding protein (G protein), beta 3)
- Gngt1 (guanine nucleotide binding protein (G protein), gamma transducing activity polypeptide 1)
- Gpr52 (G protein-coupled receptor 52)
- Gpr88 (G-protein coupled receptor 88)
- Grk1 (G protein-coupled receptor kinase 1)
- Guca1a (guanylate cyclase activator 1a (retina))
- Guca1b (guanylate cyclase activator 1B)
- Gucy2e (guanylate cyclase 2e)
- Lrit1 (leucine-rich repeat, immunoglobulin-like and transmembrane domains 1)
- Opn1mw (opsin 1 (cone pigments), medium-wave-sensitive (color blindness, deutan))
- Opn1sw (opsin 1 (cone pigments), short-wave-sensitive (color blindness, tritan))
- Opn3 (opsin 3)
- Opn4 (opsin 4 (melanopsin))
- Opn5 (opsin 5)
- Pcp2 (Purkinje cell protein 2 (L7))
- Pde6c (phosphodiesterase 6C, cGMP specific, cone, alpha prime)
- Pde6d (phosphodiesterase 6D, cGMP-specific, rod, delta)
- Rcvrn (recoverin)
- Rgr (retinal G protein coupled receptor)
- Rgs9 (regulator of G-protein signaling 9)
- Rho (rhodopsin)
- Rrh (retinal pigment epithelium derived rhodopsin homolog)
- Slc24a2 (solute carrier family 24 (sodium/potassium/calcium exchanger), member 2)
- Slc24a4 (solute carrier family 24 (sodium/potassium/calcium exchanger), member 4)

Gene list: GOBP_PHOTOTRANSDUCTION
phototransduction
Exact source: GO:0007602
